positive regulation of tyrosine phosphorylation of STAT protein
Mus musculus, Gene Ontology annotations

Any process that activates or increases the frequency, rate or extent of the introduction of a phosphate group to a tyrosine residue of a STAT (Signal Transducer and Activator of Transcription) protein.

Identifier: GO:0042531
Synonyms: up regulation of tyrosine phosphorylation of STAT protein; up-regulation of tyrosine phosphorylation of STAT protein; upregulation of tyrosine phosphorylation of STAT protein
Parent terms: is a regulation of tyrosine phosphorylation of STAT protein; is a positive regulation of peptidyl-tyrosine phosphorylation
Regulates: positively regulates tyrosine phosphorylation of STAT protein
Aspect: biological process
Evidence codes: IDA direct assay; IMP mutant phenotype; ISO sequence orthology; ISS sequence or structural similarity

Genes annotated directly (17):
- Arl2bp (ADP-ribosylation factor-like 2 binding protein): involved in, ISS; ISO
- Cntf (ciliary neurotrophic factor): acts upstream of or within, IDA (positively regulates tyrosine phosphorylation of STAT protein) PMID:15207851 | involved in, ISO
- Csf1r (colony stimulating factor 1 receptor): involved in, IMP PMID:8007983
- Erbb4 (erb-b2 receptor tyrosine kinase 4): involved in, IMP PMID:16837552; ISO
- Fgfr3 (fibroblast growth factor receptor 3): involved in, ISS; ISO
- Fyn (Fyn proto-oncogene, Src family tyrosine kinase): involved in, IMP PMID:23438599
- Hes1 (hes family bHLH transcription factor 1): involved in, IDA PMID:15156153
- Hpx (hemopexin): acts upstream of or within, IMP (positively regulates tyrosine phosphorylation of STAT protein) PMID:18641331
- Ifng (interferon gamma): acts upstream of or within, ISO PMID:16280321
- Il2 (interleukin 2): acts upstream of or within, IDA (positively regulates tyrosine phosphorylation of STAT protein) PMID:10485657
- Il21 (interleukin 21): acts upstream of or within, ISO
- Il31ra (interleukin 31 receptor A): involved in, ISS
- Il4 (interleukin 4): acts upstream of or within, IDA (positively regulates tyrosine phosphorylation of STAT protein) PMID:10485657
- Isl1 (ISL1 transcription factor, LIM/homeodomain): acts upstream of or within, IDA PMID:15659653
- Jak2 (Janus kinase 2): involved in, IDA PMID:15156153
- Lck (lck proto-oncogene, Src family tyrosine kinase): acts upstream of or within, IDA PMID:11254359
- Pecam1 (platelet/endothelial cell adhesion molecule 1): acts upstream of or within, IDA PMID:11254359

Genes annotated directly: involved in, ISO (13):
Ctf1, Il12a, Il13, Il13ra1, Il18, Il4ra, Kit, Osm, Parp14, Parp9, Pibf1, Tnfrsf18, Tnfsf18
